primary ovarian insufficiency 6
Xenopus laevis, Alliance of Genome Resources disease annotations

A primary ovarian insufficiency that has material basis in heterozygous or homozygous mutation in the FIGLA gene on chromosome 2p13.

Identifier: DOID:0080863
Synonyms: FIGLA-RELATED CONDITION; POF6; premature ovarian failure 6
Parent terms: is a autosomal dominant disease; is a primary ovarian insufficiency
Evidence codes: IEA electronic annotation

Associated genes (1):
- figla.L (folliculogenesis specific bHLH transcription factor L homeolog): implicated via orthology, IEA based on FIGLA (Hsa)
